Transcription factor: HLF (HLF transcription factor, PAR bZIP family member)
Species: Homo sapiens
Database: ChEA3 tissue library, breast
Content: genes co-expressed with the factor in samples of this tissue

Co-expressed genes (300):
FMO2 ISM1 EDN3 LMOD1 TGFBR3 PER2 ACTA2 OXTR IGSF10 SMYD1 MYH11 JCHAIN LIFR ECRG4 EGR2 PDGFD ADAMTS5 LDB2 KLF9 VEGFD SPARCL1 TNN SERPING1 CNN1 PPP1R12B
MFAP4 CXCL12 CBX7 KIT CHL1 PDZRN3 LHFPL6 DCN RHOU JAM2 FXYD1 SELENOP NDRG2 CD302 CD34 IGF1 IGHA2 CYYR1 PLPP3 SLIT3 AQP1 GSN PTPRB PDK4 KDR
SSPN JUN A2M MYLK HPSE2 BOC EGR1 GNG7 PER3 KCTD12 APOLD1 ECM2 ENTREP1 TXNIP PIK3R1 EBF1 FILIP1L PLSCR4 FOXO3 AK5 SYNPO2 COL6A6 TEK SCARA5 GALNT16
LBH ADGRL4 PLPP1 SERPINF1 FXYD6 TBX15 ADGRA2 SASH1 TEF OGN CX3CL1 RERE RHOJ RNASE4 CCL14 EGFLAM GPRC5B DAAM2 RUNX1T1 NCOA1 FBLN5 SCN4B OLFML1 RAI2 DIPK2B
S1PR1 ANO1 RGL1 ADAM33 ITIH5 SMOC2 CTSO ITGA9 TNS1 MATN2 SYNM ANGPTL2 COL14A1 CDH5 SEMA3G EPAS1 ATF7 OSBPL1A EMCN ARID5B FAM13A CD300LG BTNL9 HOXD9 ALDH1A2
FLT1 BICRAL C1R PDLIM3 CD36 SVEP1 PALMD KIAA1217 CSRP1 LIMS2 TMT1A FRY IGHA1 MOCS1 CLEC14A TCF7L2 RP5-877J2.1 ABCA10 LTBP4 DPT VAMP2 RGMA SPRY1 PABIR1 SMARCA2
HSPA12B GIMAP6 TNS2 PER1 EZH1 PODN GIMAP8 PRELP CACHD1 DCHS1 PCDH18 SORBS1 ACACB RP11-1166P10.8 CPXM2 ANGPTL1 KLF2 FAM13C PDE2A FOS SETBP1 ABCA8 CYBRD1 GDF10 SKI
MEOX2 NFIA EBF2 CGNL1 LPL CFD TIMP3 ITGA1 ARHGEF25 PNMA8B VWF C1orf115 ARHGAP31 ARHGEF40 F8 ZFP36 TNXB SLC16A11 LYVE1 SNRK ARHGEF6 TCF4 CRTC3 ZFP36L2 H6PD
DEPP1 ZNF423 EEF2K COL15A1 PECAM1 STAT5A RASIP1 ISLR C1S LAMA2 AL513122.2 CLEC3B SEMA5A SUN2 GASK1B CEP68 MAMDC2 PDGFRL ZBTB4 ITPR1 TCN2 WDTC1 ANK2 SHE RBP4
ENPEP ADD1 IRAG1 OSR1 ECSCR GAS7 IGF2 KLF11 ZNF521 RBMS3 CHRDL1 ZNF853 ADH1B TBC1D4 EBF3 STAC2 ITPKB EDNRB AOC3 GPIHBP1 NPY2R RCAN2 CALCOCO1 ALAD CD93
MAGI1 ENPP2 EPB41L2 RP5-1052I5.2 CDO1 RAMP2 RAPGEF3 ARHGEF15 NFIX ABCA9 JADE1 DENND2B GLI3 APOD CRYAB PTGIS BHLHE41 HIC1 TSHZ2 FCGRT CACNA1C MPDZ PLN FOXN3 FOXO1
CCL15-CCL14 MBNL2 ADRA2A MEOX1 RASL12 TSHZ1 LRP1 OMD PLVAP ROBO4 ZDHHC1 ZBTB16 NPR1 IGKV1OR9-1 C1RL SIK2 NOTCH4 RAB3IL1 ARRDC3 ALDH2 ADCY4 ZCCHC24 SH3D19 PCDH12 RP11-903H12.5
